# spinocerebellar ataxia 1

Organism: Homo sapiens
Source: Harmonizome dataset OMIM Gene-Disease Associations
Set type: phenotype
Association: gene-phenotype associations by literature evidence for phenotype-causing gene mutations
Measurement: association by literature curation

A spinocerebellar ataxia that is characterized by progressive cerebellar ataxia, leading to clumsiness in body movements, veering from midline when walking, wide-based stance, and falls without signs of paralysis or weakness and has_material_basis_in expansion of CAG triplet repeats (glutamine) resulting in degeneration of neuron in the cerebellum, pons and inferior olives. (Human Disease Ontology, DOID_14784)

Genes (1):
- ATXN1 (ataxin 1)

Link: http://www.omim.org/entry/164400
